Gene set: Hereditary sensory and autonomic neuropathy type 2
Species: Homo sapiens
Database: Enrichr library Rare Diseases GeneRIF Gene Lists
Set type: genes associated with a disease
Resource: https://www.ncbi.nlm.nih.gov/gene/about-generif

Genes (40):
DNMT1 TTR RETREG1 PKLR WNK1 PRDM12 NOVA1 ATL3 GARS1 AAAS ELP3 LIFR ELP1 NGF SPTLC1 DST CTNNAL1 STMN2 SCN9A TRPV4 CCT5 KIF1A ATL1 UHRF1 IGHMBP2
NGFR TPSAB1 POLG RBM24 SRSF3 NTRK1 RAB7A TECPR2 SLC12A6 MIR203A PMP22 FLVCR1 S100A12 SPTLC2 HARS1
